Organism: Homo sapiens
Source: Alliance of Genome Resources disease annotations
Evidence codes: IAGP association of genotype and phenotype

Associated genes (1):
- SF3B4 (splicing factor 3b subunit 4): implicated, IAGP; IAGP PMID:22541558; IAGP PMID:23568615

Disease: Nager acrofacial dysostosis
An acrofacial dysostosis characterized by underdeveloped cheek bones, very small lower jaw, cleft palate, defects in the middle ear, absent eyelashes, and a notch in the lower eyelids called a coloboma, in children.
Identifier: DOID:5768
Synonyms: acrofacial dysostosis 1, Nager type; Acrofacial Dysostosis, Nager Type; AFD; AFD1; AFD, Nager type; Mandibulofacial dysostosis, Treacher Collins type, with limb anomalies
Parent terms: is a acrofacial dysostosis; is a Mandibulofacial Dysostosis
